GO term: negative regulation of hemopoiesis
Species: Sus scrofa
Database: Gene Ontology annotations
Description: Any process that stops, prevents or reduces the frequency, rate or extent of hemopoiesis.
Identifier: GO:1903707
Synonyms: down regulation of blood cell biosynthesis; down regulation of blood cell formation; down regulation of haemopoiesis; down regulation of hematopoiesis; down regulation of hemopoiesis; down-regulation of blood cell biosynthesis
Parent terms: is a negative regulation of immune system process; is a negative regulation of cell development; is a negative regulation of multicellular organismal process; is a regulation of hemopoiesis
Regulates: negatively regulates hemopoiesis
Child terms with annotated genes: negative regulation of leukocyte differentiation (51)
Aspect: biological process
Evidence codes: IEA electronic annotation

Genes annotated directly (2):
- HSPA9 (heat shock protein family A (Hsp70) member 9): involved in, IEA
- IL17D (interleukin 17D): involved in, IEA

Further genes annotated to more specific terms (51):
- FOXJ1 (forkhead box J1)
- LOXL3 (lysyl oxidase like 3)
- JAK3 (Janus kinase 3)
- GPR55 (G protein-coupled receptor 55)
- CDK6 (cyclin dependent kinase 6)
- APCS (amyloid P component, serum)
- IRF1 (interferon regulatory factor 1)
- CD69 (CD69 molecule)
- IFNB1 (interferon beta 1)
- C1QC (complement C1q C chain)
- MDK (midkine)
- ASCL2 (achaete-scute family bHLH transcription factor 2)
- CTLA4 (cytotoxic T-lymphocyte associated protein 4)
- TMEM176A (transmembrane protein 176A)
- FSTL3 (follistatin like 3)
- RUNX3 (RUNX family transcription factor 3)
- LRRC17 (leucine rich repeat containing 17)
- SMAD7 (SMAD family member 7)
- IL2 (interleukin 2)
- SFRP1 (secreted frizzled related protein 1)
- STAT5A (signal transducer and activator of transcription 5A)
- RARA (retinoic acid receptor alpha)
- TRIB1 (tribbles pseudokinase 1)
- MYC (MYC proto-oncogene, bHLH transcription factor)
- GLI3 (GLI family zinc finger 3)
- IL29 (interleukin 29 (interferon, lambda 1))
- IHH (Indian hedgehog signaling molecule)
- LAG3 (lymphocyte activating 3)
- FOXP3 (forkhead box P3)
- ZBTB7B (zinc finger and BTB domain containing 7B)
- ADIPOQ (adiponectin, C1Q and collagen domain containing)
- ANXA1 (annexin A1)
- TCTA (T cell leukemia translocation altered)
- ZFPM1 (zinc finger protein, FOG family member 1)
- RC3H1 (ring finger and CCCH-type domains 1)
- TMEM131L (transmembrane 131 like)
- CBFB (core-binding factor subunit beta)
- RC3H2 (ring finger and CCCH-type domains 2)
- TMEM178A (transmembrane protein 178A)
- TNFAIP6 (TNF alpha induced protein 6)
- FBN1 (fibrillin 1)
- ZC3H8 (zinc finger CCCH-type containing 8)
- MAFB (MAF bZIP transcription factor B)
- INPP5D (inositol polyphosphate-5-phosphatase D)
- QKI (QKI, KH domain containing RNA binding)
- HOXA7 (homeobox A7)
- GPR137B (G protein-coupled receptor 137B)
- FBXW7 (F-box and WD repeat domain containing 7)
- CCL3L1 (chemokine (C-C motif) ligand 3-like 1)
- TBX21 (T-box transcription factor 21)
- LTF (lactotransferrin)
